Organism: Homo sapiens
Source: miEAA, GO Annotations indirect mature

microRNAs (40):
hsa-miR-542-5p hsa-miR-135a-5p hsa-miR-137-3p hsa-miR-7-1-3p hsa-miR-146a-5p hsa-miR-133b hsa-miR-1-5p hsa-miR-133a-3p hsa-miR-132-3p hsa-miR-27a-5p hsa-miR-2861 hsa-miR-27b-3p hsa-miR-16-5p hsa-miR-520b-3p hsa-miR-3622b-5p hsa-miR-219a-5p hsa-miR-301b-3p hsa-miR-491-5p hsa-miR-155-5p hsa-miR-30a-5p hsa-miR-133a-5p hsa-miR-125b-5p hsa-miR-520e-3p hsa-miR-875-5p hsa-miR-302b-3p
hsa-miR-1-3p hsa-miR-574-3p hsa-miR-27a-3p hsa-miR-145-5p hsa-miR-125a-5p hsa-miR-128-3p hsa-miR-218-5p hsa-miR-335-5p hsa-miR-21-5p hsa-miR-7-5p hsa-miR-338-5p hsa-miR-122-5p hsa-miR-200a-3p hsa-miR-146b-5p hsa-let-7a-5p

microRNA set: epidermal growth factor receptor activity (GO:0005006)
